GSK3527497
Homo sapiens, Probes & Drugs

Targets (4):
- CYP3A4 (cytochrome P450 family 3 subfamily A member 4): biochemical pActivity 4.92
- TRPV4 (transient receptor potential cation channel subfamily V member 4): cellular pActivity 7.92
- TRPV6 (transient receptor potential cation channel subfamily V member 6): inhibitor; biochemical pActivity 7.92
- KCNH2 (potassium voltage-gated channel subfamily H member 2): biochemical pActivity 4.7
